Compounds and their targets, DGIdb
Organism: Homo sapiens

UDM-001651: F2RL3 (inhibitor; GuideToPharmacology)
RAG8: F2RL3 (inhibitor; GuideToPharmacology)
YD-3: F2RL3 (inhibitor; GuideToPharmacology)
ANTI-TF MONOCLONAL ANTIBODY ALT-836: F3 (TTD)
MORAB-066: F3 (TTD)
TT-173: F3 (TTD)
ESTROGENS: F5 (PharmGKB); SULT1A1 (PharmGKB)
DROTRECOGIN ALFA (ACTIVATED): F5 (inhibitor; ChEMBL); F8 (inhibitor; ChEMBL)
BAX-817: F7 (TTD)
F-7TG: F7 (TTD)
Recombinant factor VIIa PEGylated liposomal: F7 (TTD)
Eptacog alfa intravenous: F7 (TTD)
VATREPTACOG ALFA (ACTIVATED): F7 (TTD)
MARZEPTACOG ALFA (ACTIVATED): F7 (TTD)
Activated recombinant FVII-albumin fusion protein: F7 (TTD); ALB (TTD)
RECOMBINANT NEMATODE ANTICOAGULANT PROTEIN C2: F7 (TdgClinicalTrial); F3 (TdgClinicalTrial)
PCI-27483: F7 (inhibitor; ChEMBL, GuideToPharmacology)
COMPOUND 1 [PMID: 16650987]: F7 (inhibitor; GuideToPharmacology)
EPTACOG ALFA PEGOL (ACTIVATED): F7 (positive modulator; ChEMBL)
EPTACOG ALFA (ACTIVATED): F7 (positive modulator; ChEMBL)
TUROCTOCOG ALFA PEGOL: F8 (TTD)
Factor 8: F8 (TTD)
Plasma derived factor VIII PEGylated liposomal: F8 (TTD)
SK-NBP601: F8 (TTD)
BAY 794980: F8 (TTD)
BAY 94-9027: F8 (TTD)
OBI-1: F8 (TTD)
TUROCTOCOG ALFA: F8 (TTD)
Recombinant von Willebrand factor/recombinant Factor VIII complex: F8 (TTD); VWF (TTD)
MAX-AD FACTOR VIII: F8 (TdgClinicalTrial)
RECOMBINANT FACTOR VIIA: F8 (TdgClinicalTrial)
VON WILLEBRAND FACTOR (VWF)/COAGULATION FACTOR VIII COMPLEX: F8 (TdgClinicalTrial)
TB-402: F8 (inhibitor; ChEMBL, TTD, TdgClinicalTrial)
OMFILOCTOCOG ALFA: F8 (positive modulator; ChEMBL)
ANTIHEMOPHILIC FACTOR, PEGYLATED (MW 20000) HUMAN SEQUENCE RECOMBINANT: F8 (positive modulator; ChEMBL)
GIROCTOCOGENE FITELPARVOVEC: F8 (positive modulator; ChEMBL)
OCTOCOG ALFA: F8 (positive modulator; ChEMBL)
EFMOROCTOCOG ALFA: F8 (positive modulator; ChEMBL, TTD)
AAV2-hFIX16: F9 (TTD)
AMT-060: F9 (TTD)
